# Macrophage:Synovium

Organism: Homo sapiens
Source: Enrichr library CellMarker Augmented 2021
Set type: marker genes of a cell type
Resource: http://biocc.hrbmu.edu.cn/CellMarker/

Genes (100):
ADORA3 AIF1 AOAH AQP9 C1orf162 C1QA C1QB C1QC C3AR1 C5AR1 CASP1 CCR1 CCR5 CD14 CD163 CD300C CD300E CD300LB CD300LF CD4 CD68 CD84 CD86 CD93 CLEC10A
CLEC12A CLEC5A CLEC7A CSF1R CSF2RB CSF3R CTSS CYBB CYTH4 EVI2B FCER1G FCGR2A FCGR2B FCGR2C FCGR3A FCN1 FGD2 FGL2 FGR FOLR2 FPR1 FPR2 FPR3 HAVCR2 HCK
HK3 IGSF6 ITGAM ITGAX ITGB2 LAIR1 LILRA1 LILRA6 LILRB1 LILRB2 LILRB3 LILRB4 LILRB5 LRRC25 LST1 LY86 LYZ MARCO MNDA MPEG1 MS4A14 MS4A4A MS4A6A MS4A7 MSR1
MYO1F NCF2 NFAM1 P2RY13 PECAM1 PLEK RNASE6 SIGLEC1 SIGLEC7 SIGLEC9 SIRPB2 SLAMF8 SLC11A1 SLC7A7 SPI1 STAB1 TBXAS1 TFEC TLR2 TLR8 TNFRSF1B TREM1 TYMP TYROBP VSIG4
